Organism: Escherichia coli K-12
Source: Gene Ontology annotations
Aspect: molecular function
Evidence codes: EXP inferred from experiment; IEA electronic annotation

Genes annotated directly (1):
- tesA (multifunctional acyl-CoA thioesterase I and protease I and lysophospholipase L1): enables, EXP PMID:9070299; IEA

GO term: arylesterase activity
Catalysis of the reaction: a phenyl acetate + H2O = a phenol + acetate.
Identifier: GO:0004064
Parent terms: is a carboxylic ester hydrolase activity
